# MG(24:6(6Z,9Z,12Z,15Z,18Z,21Z)/0:0/0:0)

Organism: Homo sapiens
Source: Harmonizome dataset HMDB Metabolites of Enzymes
Set type: metabolite
Association: protein-metabolite associations by manual literature curation
Measurement: association by literature curation

Genes (8):
- ENPP6 (ectonucleotide pyrophosphatase/phosphodiesterase 6)
- MOGAT3 (monoacylglycerol O-acyltransferase 3)
- MOGAT1 (monoacylglycerol O-acyltransferase 1)
- MOGAT2 (monoacylglycerol O-acyltransferase 2)
- ACP6 (acid phosphatase 6, lysophosphatidic)
- LIPE (lipase E, hormone sensitive type)
- AGK (acylglycerol kinase)
- MGLL (monoglyceride lipase)

Link: http://www.hmdb.ca/metabolites/HMDB11590
